Organism: Homo sapiens
Source: Harmonizome dataset GO Molecular Function Annotations 2025
Set type: molecular function
Association: gene-molecular function associations from curated gene annotations
Measurement: association by literature curation

Genes (19):
DHX9, TCERG1, PHRF1, YTHDC2, BIN1, NEDD4, PKN2, PABPN1, SCAF8, CCNT1, ANP32B, PPIB, TAF10, TCERG1L, CCNT2, BRCA1, ERCC6, ZFP36, STOM

Gene set: RNA polymerase binding
Interacting selectively and non-covalently with an RNA polymerase molecule or complex. (Gene Ontology, GO_0070063)
Link: http://amigo.geneontology.org/amigo/term/GO:0070063
